Organism: Xenopus tropicalis
Source: Gene Ontology annotations
Aspect: molecular function
Evidence codes: IBA biological aspect of ancestor

Genes annotated directly (1):
- aldh1a1: enables, IBA

GO term: benzaldehyde dehydrogenase (NAD+) activity
Catalysis of the reaction: benzaldehyde + NAD+ + H2O = benzoate + NADH + H+.
Identifier: GO:0018479
Parent terms: is a aldehyde dehydrogenase (NAD+) activity
